Relations of Homo sapiens CEP131 in curated interaction databases, through Pathway Commons

CEP131 interacts with AFDN (BioGRID) [PMID 34079125]; AGBL4 (BioGRID) [PMID 36674791]; AGPS (BioGRID) [PMID 34079125]; AHI1 (IntAct/BioGRID) [PMID 26638075]; AMOT (BioGRID) [PMID 34079125]; ANAPC2 (BioGRID) [PMID 34079125]; ANKRD50 (BioGRID) [PMID 33961781]; AP2B1 (BioGRID) [PMID 34079125]; APEX1 (BioGRID) [PMID 28986522]; AR (BioGRID) [PMID 32814769]; ARL10 (BioGRID) [PMID 35844135]; ARL16 (BioGRID) [PMID 35844135]; ATG16L1 (BioGRID) [PMID 37689310]; AURKA (BioGRID) [PMID 17452972, 32989298]; AURKAIP1 (BioGRID) [PMID 17452972]; AURKB (IntAct/BioGRID) [PMID 29568061]; BORCS6 (BioGRID) [PMID 34079125]; CALM1 (BioGRID) [PMID 35271311]; CALM2 (BioGRID) [PMID 35271311]; CALM3 (BioGRID) [PMID 35271311]; CAMSAP2 (BioGRID) [PMID 34079125]; CC2D2A (IntAct/BioGRID) [PMID 26638075]; CCDC13 (IntAct) [PMID 24816561]; CCDC14 (IntAct/DIP/BioGRID) [PMID 26297806, 26496610, 34079125]; CCDC183 (IntAct/BioGRID) [PMID 26186194, 28514442, 33961781].
CEP131 interacts with CCDC61 (IntAct) [PMID 31789463]; CCDC8 (BioGRID) [PMID 24711643]; CCDC85A (BioGRID) [PMID 33961781]; CCHCR1 (DIP) [PMID 26297806]; CCP110 (IntAct) [PMID 35709258]; CDC14A (IntAct/BioGRID) [PMID 27880917]; CDC16 (BioGRID) [PMID 33961781]; CDK5RAP2 (DIP/BioGRID) [PMID 26297806, 34079125]; CENPE (IntAct/BioGRID) [PMID 26496610]; CENPJ (IntAct/BioGRID) [PMID 24613305, 26496610, 26638075]; CEP104 (IntAct/BioGRID) [PMID 26638075]; CEP120 (IntAct/BioGRID) [PMID 26638075]; CEP128 (IntAct/BioGRID) [PMID 26638075]; CEP135 (IntAct/BioGRID) [PMID 26496610, 26638075, 34079125]; CEP152 (IntAct/DIP/BioGRID) [PMID 24613305, 26297806]; CEP162 (IntAct/BioGRID) [PMID 26638075]; CEP170 (IntAct/BioGRID) [PMID 26638075]; CEP192 (BioGRID) [PMID 24613305]; CEP250 (DIP) [PMID 26297806]; CEP290 (IntAct/BioGRID) [PMID 24816561, 26638075]; CEP43 (IntAct/BioGRID) [PMID 26496610]; CEP63 (IntAct/BioGRID) [PMID 24613305, 26638075]; CEP72 (DIP) [PMID 26297806]; CEP85 (BioGRID) [PMID 29395067]; CEP89 (IntAct/BioGRID) [PMID 26638075].
CEP131 interacts with CFTR (IntAct) [PMID 36012204]; CNOT9 (BioGRID) [PMID 29395067]; CNTRL (IntAct/BioGRID) [PMID 26638075]; CROCC (DIP) [PMID 26297806]; CSNK1E (IntAct/BioGRID) [PMID 26496610]; CTBP2 (BioGRID) [PMID 30585266]; CTNNA1 (BioGRID) [PMID 34079125]; CYLD (BioGRID) [PMID 31067453]; DCTN1 (BioGRID) [PMID 34079125]; DCTN2 (BioGRID) [PMID 34079125]; DDX20 (BioGRID) [PMID 29395067]; DEUP1 (BioGRID) [PMID 24613305]; DHFR2 (BioGRID) [PMID 34079125]; DKK3 (IntAct/BioGRID) [PMID 28514442, 33961781]; DNAJB13 (BioGRID) [PMID 33957083]; DNAJB5 (BioGRID) [PMID 33957083]; DNAJC4 (BioGRID) [PMID 33957083]; DNAJC6 (BioGRID) [PMID 33957083]; DYNLL1 (IntAct/BioGRID) [PMID 26496610]; DYRK1A (BioGRID) [PMID 30979931]; DYRK2 (IntAct) [PMID 32707033]; EFCAB2 (BioGRID) [PMID 33961781]; ESR1 (IntAct/BioGRID) [PMID 31527615]; ESR2 (BioGRID) [PMID 29509190]; FAM120C (BioGRID) [PMID 29395067].
CEP131 interacts with FAM184A (BioGRID) [PMID 33957083]; FBF1 (IntAct/BioGRID) [PMID 26638075]; FBXO32 (BioGRID) [PMID 33462405]; FYCO1 (DIP) [PMID 24089205]; GOLGA1 (BioGRID) [PMID 34079125]; GSK3A (BioGRID) [PMID 36779422]; GSK3B (IntAct/BioGRID) [PMID 29568061, 36779422]; HAUS2 (IntAct/BioGRID) [PMID 26496610]; HDAC1 (BioGRID) [PMID 34709266]; HOOK2 (IntAct) [PMID 34882091]; HSPA12B (BioGRID) [PMID 33957083]; IBTK (BioGRID) [PMID 29395067]; IGFL3 (BioGRID) [PMID 33961781]; KDM1A (BioGRID) [PMID 34079125, 34709266]; KEAP1 (DIP) [PMID 24089205]; KIAA0753 (IntAct/DIP/BioGRID) [PMID 24613305, 26297806, 26638075]; KIF7 (IntAct/BioGRID) [PMID 26496610]; KRT18 (BioGRID) [PMID 34079125]; KRT19 (BioGRID) [PMID 34079125]; KRT2 (BioGRID) [PMID 33961781]; KRT8 (BioGRID) [PMID 34079125]; LATS1 (IntAct/BioGRID) [PMID 24255178, 34079125]; LATS2 (BioGRID) [PMID 24255178]; LCA5 (IntAct/BioGRID) [PMID 26638075]; LRRC59 (IntAct/BioGRID) [PMID 30021884].
CEP131 interacts with LRRCC1 (IntAct/BioGRID) [PMID 28514442, 33961781]; LTBR (IntAct/BioGRID) [PMID 26186194, 28514442, 33961781]; LZTS2 (IntAct/BioGRID) [PMID 28514442, 29395067, 33961781]; MAGEA3 (BioGRID) [PMID 33961781]; MAP1B (DIP) [PMID 24089205]; MAP1LC3B (IntAct/DIP) [PMID 24089205]; MAP4 (BioGRID) [PMID 35271311]; MAPKAPK2 (BioGRID) [PMID 26616734]; MAPRE1 (IntAct/BioGRID) [PMID 26496610, 35271311]; MAPRE3 (BioGRID) [PMID 34079125]; MCC (BioGRID) [PMID 33961781]; MED4 (IntAct/BioGRID) [PMID 25281560]; MIB1 (BioGRID) [PMID 24121310, 31462741]; MKRN2 (BioGRID) [PMID 29395067]; MOB2 (BioGRID) [PMID 37536630]; MOB3C (BioGRID) [PMID 37536630]; MRPL12 (IntAct/BioGRID) [PMID 28514442, 33961781]; MYO6 (IntAct/BioGRID) [PMID 29467281]; NDC80 (BioGRID) [PMID 34079125]; NEDD1 (IntAct/BioGRID) [PMID 26496610]; NHLRC2 (BioGRID) [PMID 31594818]; NIN (IntAct/BioGRID) [PMID 26638075]; NINL (IntAct/BioGRID) [PMID 26638075]; NTRK1 (BioGRID) [PMID 25921289]; NXF2 (IntAct/BioGRID) [PMID 28514442, 33961781].
CEP131 interacts with NXF2B (IntAct/BioGRID) [PMID 28514442, 33961781]; OBI1 (BioGRID) [PMID 29395067]; ODF2 (IntAct/BioGRID) [PMID 26638075]; OFD1 (IntAct/DIP/BioGRID) [PMID 24089205, 26496610, 26638075]; PATL1 (BioGRID) [PMID 29395067]; PCM1 (IntAct/DIP/BioGRID) [PMID 21956701, 24089205, 24121310, 26297806, 26638075, 31067453 and 3 more]; PCNT (IntAct/BioGRID) [PMID 26496610, 34079125]; PEX14 (BioGRID) [PMID 34079125]; PFN1 (BioGRID) [PMID 34079125]; PHF21A (BioGRID) [PMID 34709266]; PIBF1 (IntAct/DIP/BioGRID) [PMID 26297806, 27173435]; PLEKHA4 (BioGRID) [PMID 31091453]; PLK4 (BioGRID) [PMID 24613305]; PNMA2 (BioGRID) [PMID 33961781]; POC5 (IntAct/BioGRID) [PMID 26638075]; POLR2C (BioGRID) [PMID 34079125]; POT1 (BioGRID) [PMID 20811636]; PPP2CA (IntAct/BioGRID) [PMID 26496610]; PPP2CB (IntAct/BioGRID) [PMID 26496610]; PPP2R3C (IntAct/BioGRID) [PMID 26496610]; PRKAR2B (IntAct/BioGRID) [PMID 26496610]; PRKN (BioGRID) [PMID 35256949]; PRNP (BioGRID) [PMID 36543142]; PTEN (BioGRID) [PMID 30631154]; PTK2 (BioGRID) [PMID 34079125].
CEP131 interacts with PTPN22 (IntAct/BioGRID) [PMID 27880917]; PXN (BioGRID) [PMID 34079125]; PYCARD (IntAct/BioGRID) [PMID 24407287]; RAF1 (BioGRID) [PMID 36244648]; RASSF2 (IntAct/BioGRID) [PMID 24255178]; RCOR1 (BioGRID) [PMID 33961781, 34709266]; RET (BioGRID) [PMID 21956701, 24121310, 26638075, 31067453, 34079125, 35271311]; RHOBTB1 (BioGRID) [PMID 31871319]; RHOBTB2 (BioGRID) [PMID 31871319]; RNF214 (BioGRID) [PMID 29395067]; RPGRIP1 (IntAct/BioGRID) [PMID 26638075]; RPGRIP1L (IntAct/BioGRID) [PMID 26638075]; RYBP (IntAct) [PMID 34316702]; SAMD4B (BioGRID) [PMID 29395067]; SASS6 (IntAct/BioGRID) [PMID 26638075, 34079125]; SAV1 (IntAct/BioGRID) [PMID 24255178]; SCLT1 (IntAct/BioGRID) [PMID 26638075]; SDCCAG8 (IntAct) [PMID 27224062]; SEPTIN10 (BioGRID) [PMID 34079125]; SFN (IntAct/BioGRID) [PMID 36931259]; SIRT6 (IntAct/BioGRID) [PMID 28514442]; SLAIN2 (IntAct/BioGRID) [PMID 26496610]; SLC25A41 (IntAct/BioGRID) [PMID 26186194, 28514442, 33961781]; SLMAP (IntAct/BioGRID) [PMID 24255178]; SMG6 (BioGRID) [PMID 29395067].
CEP131 interacts with SPAG5 (DIP) [PMID 26297806]; SPATA2 (BioGRID) [PMID 31067453]; SPICE1 (IntAct/BioGRID) [PMID 26638075]; SPZ1 (IntAct/BioGRID) [PMID 35140242]; SQSTM1 (DIP/BioGRID) [PMID 24089205, 30581152]; SSX2IP (IntAct/BioGRID) [PMID 26638075]; STIL (BioGRID) [PMID 34079125]; SYNE3 (BioGRID) [PMID 34079125]; TANK (IntAct/BioGRID) [PMID 30561431]; TDRD3 (BioGRID) [PMID 29395067]; TEX264 (IntAct/BioGRID) [PMID 26186194, 28514442, 33961781]; TMEM59 (BioGRID) [PMID 33961781]; TMOD1 (BioGRID) [PMID 34079125]; TNIP2 (BioGRID) [PMID 27609421]; TNRC6B (BioGRID) [PMID 29395067]; TOP3B (BioGRID) [PMID 35748872]; TPTE2 (IntAct/BioGRID) [PMID 27880917]; TRIM25 (BioGRID) [PMID 29395067]; TRIM37 (BioGRID) [PMID 32908313]; TRIM52 (BioGRID) [PMID 33961781]; TRIM67 (BioGRID) [PMID 36215168]; TSSK1B (IntAct/BioGRID) [PMID 26186194, 28514442, 33961781]; TUBB4B (BioGRID) [PMID 35271311]; TUBG1 (BioGRID) [PMID 31067453]; UTP4 (BioGRID) [PMID 34079125].
CEP131 interacts with VIM (BioGRID) [PMID 34079125]; VIRMA (BioGRID) [PMID 29395067]; VPS33A (BioGRID) [PMID 29778605]; VPS33B (BioGRID) [PMID 29778605]; WDR62 (DIP) [PMID 26297806]; WHAMMP3 (BioGRID) [PMID 33961781]; WWP2 (BioGRID) [PMID 21956701]; XRN1 (BioGRID) [PMID 29395067]; YWHAB (IntAct/BioGRID) [PMID 24255178, 35271311, 36931259]; YWHAE (IntAct/BioGRID) [PMID 26616734, 36931259]; YWHAG (IntAct/BioGRID) [PMID 35271311, 36931259]; YWHAH (IntAct/BioGRID) [PMID 35271311, 36931259]; YWHAQ (IntAct/BioGRID) [PMID 36931259]; YWHAZ (IntAct/BioGRID) [PMID 26616734, 36931259]; ZRANB1 (BioGRID) [PMID 35944360].
CEP131 is in a complex with BBS4 (CORUM) [PMID 24550735]; PCM1 (CORUM) [PMID 24550735].